# nevoid basal cell carcinoma syndrome

Organism: Rattus norvegicus
Source: Alliance of Genome Resources disease annotations
Evidence codes: IEA electronic annotation

A syndrome characterized by multiple early-onset basal cell carcinoma, multiple jaw keratocysts and skeletal abnormalities.

Associated genes (5):
- Gli1 (GLI family zinc finger 1): marker via orthology, IEA based on GLI1 (Hsa)
- Shh (sonic hedgehog signaling molecule): implicated via orthology, IEA based on Shh (Mmu)
- Smo (smoothened, frizzled class receptor): marker via orthology, IEA based on SMO (Hsa)
- Sufu (SUFU negative regulator of hedgehog signaling): implicated via orthology, IEA based on Sufu (Mmu)
- Ptch1 (patched 1): implicated via orthology, IEA based on PTCH1 (Hsa), Ptch1 (Mmu) | marker via orthology, IEA based on PTCH1 (Hsa)

Identifier: DOID:2512
Synonyms: basal cell nevus syndrome; BCNS; fifth phacomatoses; fifth phacomatosis; Gorlin-Goltz syndrome; Gorlin syndrome
Parent terms: is a bone development disease; is a syndrome; is a Odontogenic Cysts; is a Multiple Abnormalities; is a Multiple Basal Cell Carcinoma
Child terms with annotated genes: nevoid basal cell carcinoma syndrome 1 (1); nevoid basal cell carcinoma syndrome 2 (1)
